Gene set: 60S ribosomal subunit, cytoplasmic
Species: Homo sapiens
Database: Harmonizome dataset CORUM Protein Complexes
Link: http://mips.helmholtz-muenchen.de/genre/proj/corum/complexdetails.html?id=308
Set type: protein complex
Association: protein-protein complex associations from curated complexes
Measurement: association by literature curation

Genes (47):
RPL18A, RPL23A, RPL34, RPL15, RPL37, RPL22, RPL10A, RPL9, RPLP0, RPL27, RPL32, RPL11, RPL17, RPL27A, RPL13, UBA52, RPL10, RPL14, RPLP2, RPL6, RPL35, RPL35A, RPL4, RPL8, RPL37A,
RPL19, RPL29, RPLP1, RPL13A, RPL3, RPL39, RPL24, RPL26, RPL23, RPL5, RPL30, RPL28, RPL41, RPL12, RPL36A, RPL7, RPL31, RPL7A, RPL21, RPL36, RPL38, RPL18
